Organism: Homo sapiens
Source: miEAA, NPInter mature

microRNAs (3):
hsa-miR-20b-3p hsa-miR-106a-3p hsa-miR-93-3p

microRNA set: NONHSAG018073
